Organism: Homo sapiens
Source: DrugCentral

Targets (19):
- ADORA3 (adenosine A3 receptor): pKi 6.114; gpcr
- CYP2C9 (cytochrome P450 family 2 subfamily C member 9): pIC50 5.646; enzyme
- CYP3A4 (cytochrome P450 family 3 subfamily A member 4): pKi 4.873; enzyme
- CYSLTR1 (cysteinyl leukotriene receptor 1): antagonist; mechanism of action; pKi 9.5; gpcr
- CYSLTR2 (cysteinyl leukotriene receptor 2): antagonist; pIC50 5.15; gpcr
- EGFR (epidermal growth factor receptor): pIC50 5.24; kinase
- EPHX2 (epoxide hydrolase 2): pIC50 5.7; enzyme
- LTB4R (leukotriene B4 receptor): pKi 5.147; gpcr
- MAPK1 (mitogen-activated protein kinase 1): pIC50 6.269; kinase
- MAPK14 (mitogen-activated protein kinase 14): pIC50 6.452; kinase
- MAPK3 (mitogen-activated protein kinase 3): pIC50 5.359; kinase
- PLA2G4A (phospholipase A2 group IVA): pIC50 4.07; enzyme
- PPARG (peroxisome proliferator activated receptor gamma): pEC50 5.61; nuclear hormone receptor
- PTGES (prostaglandin E synthase): pIC50 4.74; enzyme
- SLC10A1 (solute carrier family 10 member 1): pIC50 5.19; transporter
- SLC22A2 (solute carrier family 22 member 2): pIC50 5.01; transporter
- SLC47A1 (solute carrier family 47 member 1): pIC50 5.89; transporter
- SLC47A2 (solute carrier family 47 member 2): pIC50 5.12; transporter
- TBXAS1 (thromboxane A synthase 1): pIC50 5.419; enzyme

Compound: zafirlukast
